Organism: Homo sapiens
Source: miEAA, miRPathDB Reactome mature

microRNAs (12):
hsa-miR-652-3p hsa-miR-324-5p hsa-miR-3161 hsa-miR-5007-5p hsa-miR-423-3p hsa-miR-376a-2-5p hsa-miR-8067 hsa-miR-635 hsa-miR-34a-5p hsa-miR-6508-5p hsa-miR-193a-5p hsa-miR-125b-5p

microRNA set: Metabolism of non-coding RNA
